Organism: Homo sapiens
Source: miEAA, miRTarBase mature

microRNAs (45):
hsa-let-7a-2-3p, hsa-let-7a-3p, hsa-let-7b-3p, hsa-let-7c-3p, hsa-let-7f-1-3p, hsa-let-7g-3p, hsa-miR-140-5p, hsa-miR-155-5p, hsa-miR-203b-5p, hsa-miR-20a-5p, hsa-miR-218-5p, hsa-miR-2681-5p, hsa-miR-300, hsa-miR-3613-5p, hsa-miR-381-3p, hsa-miR-382-5p, hsa-miR-4460, hsa-miR-4666a-3p, hsa-miR-4704-5p, hsa-miR-4727-3p, hsa-miR-493-5p, hsa-miR-5009-3p, hsa-miR-513b-3p, hsa-miR-548a-3p, hsa-miR-548ac,
hsa-miR-548ae-3p, hsa-miR-548ah-3p, hsa-miR-548aj-3p, hsa-miR-548am-3p, hsa-miR-548aq-3p, hsa-miR-548ar-3p, hsa-miR-548az-3p, hsa-miR-548bb-3p, hsa-miR-548d-3p, hsa-miR-548e-3p, hsa-miR-548f-3p, hsa-miR-548g-3p, hsa-miR-548h-3p, hsa-miR-548j-3p, hsa-miR-548x-3p, hsa-miR-548z, hsa-miR-6718-5p, hsa-miR-676-3p, hsa-miR-7849-3p, hsa-miR-98-3p

microRNA set: VEZF1
